Organism: Homo sapiens
Source: Orphanet rare diseases and associated genes

Associated genes (1):
- DYNC1H1 (dynein cytoplasmic 1 heavy chain 1): disease-causing germline mutation(s), PMID:22459677

Disease: DYNC1H1-related autosomal dominant childhood-onset proximal spinal muscular atrophy
Identifier: ORPHA:209341
Parent terms: is a Autosomal dominant childhood-onset proximal spinal muscular atrophy
